sensitive to cilofungin
Schizosaccharomyces pombe, PomBase single-locus phenotype annotations

A phenotype observed in the vegetative growth phase of the life cycle in which cells show increased sensitivity to cilofungin. Cells stop growing (and may die) at a concentration of cilofungin that allows wild type cells to grow.

Identifier: FYPO:0001189
Synonyms: hypersensitive to cilofungin; sensitive to cilofungin during vegetative growth
Parent terms: is a increased sensitivity to chemical during vegetative growth

Genes whose perturbation gives this phenotype (2):
- yam8 (plasma membrane stretch-activated calcium ion channel Yam8): yam8delta (deletion, cell growth assay) PMID:11016847; ehs1-1 (amino_acid_mutation, Not assayed or wild type, cell growth assay) PMID:11016847
- pck1 (protein kinase C (PKC)-like Pck1): pck1+ (wild_type, Knockdown, cell growth assay) PMID:10504305; pck1::ura4+ (disruption, Not assayed or wild type, cell growth assay) PMID:10504305
